Transcription factor: BHLHE41 (basic helix-loop-helix family member e41)
Species: Homo sapiens
Database: ChEA3 tissue library, urinary
Content: genes co-expressed with the factor in samples of this tissue

Co-expressed genes (300):
TNFAIP2, B3GNT3, FAM174B, ARHGAP27, BCAS1, FOXA1, PIK3C2B, TMEM87B, TNFRSF21, STYK1, ABCC3, AGR2, NT5C2, SH3TC2, FER1L4, TC2N, ZDHHC20, DTX4, PTK6, MLPH, SAMD12, BICDL2, SRC, IKZF2, ATP8B1,
KLF5, ARHGAP23, SSH3, TRAK1, ZNF217, GMIP, TMEM184A, CDH1, KCNN4, VSIG10, MAPK13, ESRP2, OSBPL2, RAB15, DENND2D, NHSL3, BTBD16, STS, PPFIBP2, LRRC1, CAB39L, LY75, SGPL1, SH2D4A, ADGRF1,
ERBB3, MFSD6, ARFGEF3, IDH1, CARD11, S100P, CORO2A, BLCAP, RNF128, TMC6, CNKSR1, VIPR1, TMPRSS4, TACSTD2, NCOA3, QSOX1, AC093162.5, EDARADD, IL20RA, PLCD3, MPZL2, ARHGAP32, UNC93B1, PROM2, RPL37P1,
PADI3, SPOCD1, LYPD6B, GATA3, ADAM10, POF1B, ELF3, KRT19, MYOF, PLEKHA7, VSIG2, CDC50B, MOB3C, STK38, WNT7B, ARL14, RNF149, ST3GAL5, ETV6, TMEM181, RP11-386M24.5, RP11-927P21.5, SERINC2, CROT, GBP2,
INPP4B, SLC29A3, NPAS2, CAPN1, ACER2, LPCAT4, TBX3, SRMS, MYH14, SACK1H, KRT87P, MBOAT7, RP11-507K12.1, IL9R, SRPX2, CDH26, CYP4F12, CDC42BPG, RAPGEFL1, FRY, RALGAPB, TMC7, SERINC5, ACSL5, FAM110C,
GRHL2, RP5-1049G16.4, VGLL1, HS3ST1, RP13-104F24.3, PARP4, CRIPTOP5, MAP3K5, ESRP1, CYP4Z2P, TMEM63A, SLC9A1, LPAR5, UPK1B, PLXNB3, SLC39A11, AP1G2, ZMYND8, KRT7, ALOX5, ERMP1, CTNND1, INAVA, FOXQ1, UPK3B,
ASCC2, HPGD, OR7E62P, LAMA5, ACOXL, RHBDL2, GPR78, RAB25, AHR, RP13-104F24.1, NIPAL1, C1orf116, EHBP1L1, NIPAL2, ARFGEF1, RBBP8NL, STK24, AC003682.17, MICAL2, ANKMY1, EHF, TBC1D30, SNCG, SLC20A1, FBXO41,
FXYD3, ST3GAL4, TRERF1, PLBD1, TRIM62, CD46, PTPN6, PTPRU, HAS3, MST1R, PPARG, EPN3, ABHD2, SMIM22, PPP1R3D, MEAK7, DNM2, NPEPPS, BMP3, NADSYN1, TMBIM1, TNK2, ATP2C2, ARAP2, KRTAP5-9,
MCTP2, ZDHHC13, HID1, SNX33, SMAD3, CNGB3, DUSP4, FGD3, EVPL, EPS8, OSBPL7, TANC2, DGKA, LRP11, MKNK1, ERN2, MICALL2, ENTPD3, PTK2, RPS27P1, RP11-420A21.1, PLEKHG6, RXRA, ZNF552, RNF213,
GPD2, PABPC1, VILL, ARFGEF2, B3GALT5, ACP6, PPIP5K1, RAI1, CBLC, SPINT1, SLITRK6, ATOSA, FCHSD1, ACOX3, IQANK1, GSDMB, TATDN2P2, ZNF626, MADD, DHRS2, VPS13C, RP11-1166P10.1, SDC1, SLC14A1, GPX2,
CAST, DUX4L50, RP1-95L4.2, APOL1, ADGRF4, RP11-19N8.2, BNIP3P8, PLEKHM1, RP11-269G24.7, SEPTIN9, CMYA5, RP11-255H23.2, FOSL2, SPTSSB, PLEKHN1, AC091069.1, PHB1P6, CENPUP2, ZNF160, DGKH, MR1, B4GALT4, MYCL, TSPAN14, DTX2,
ZNF600, SIDT1, RP11-332O19.2, GALNT1, SEPTIN8, TMEM165, PRR15, ZNF75BP, BNIP3P39, RABGAP1L, BCL6, RP11-474D14.2, CD2AP, NPTXR, ZNF440, FRG1KP, ZNF33BP1, PSD4, IRAG2, PIGG, BATF, EFCAB14, OXR1, CYP4B1, SYTL2
